Set: DG(24:1(15Z)/14:1(9Z)/0:0)
Species: Homo sapiens
Database: Harmonizome dataset HMDB Metabolites of Enzymes
Link: http://www.hmdb.ca/metabolites/HMDB07821
Set type: metabolite
Association: protein-metabolite associations by manual literature curation
Measurement: association by literature curation

Genes (120):
PRKD2 TRPC3 DGKD LIPG PLCB2 DGKH PGS1 DGKG MYO9A PCYT1A PRKD1 PLEKHM1 PRKCD PRKCE PLPP1 ARHGEF2 PRKCQ PLEKHM3 UNC13B DGKI PLCH1 LIPC PNLIP CDC42BPA DGKK
DGKB PRKD3 STAC3 MOGAT1 PLCG2 PITPNM1 TRPC6 VAV2 PRKCZ PNPLA3 RASGRP4 CDC42BPB RAPGEF2 GAL3ST1 PRKCA PLCD4 UNC13A STAC KSR2 AKAP13 ARAF RACGAP1 TRPC7 AGK SGMS2
PLCZ1 CHN2 CIT PLPP3 PLPP2 AWAT1 DGKE DGAT2L6 CDC42BPG DGKQ DAGLA PNLIPRP3 PLCD1 RASSF1 PRKCH PNPLA2 PDZD8 PLCB3 RASGRP3 RASGRP2 SGMS1 PRKCB ROCK2 PRKCI SNTG1
DGKA VAV3 KSR1 BRAF CDS1 MOGAT3 CDS2 PLCB4 ROCK1 LIPE CHN1 PLCH2 RASSF5 GMIP PNPLA4 DGKZ STAC2 MYO9B DEF8 PLCD3 MOGAT2 PNLIPRP1 PRKCG LPL ARHGAP29
DGAT2 RASGRP1 UNC13C CEL DAGLB PLCE1 VAV1 TNS2 CHPT1 ARHGEF28 RAF1 AWAT2 PLCB1 PNLIPRP2 PLEKHM1P1 LIPF DGAT1 PLCG1 CDIPT ARHGAP45
